Organism: Canis lupus familiaris
Source: Gene Ontology annotations
Aspect: biological process
Evidence codes: IBA biological aspect of ancestor; IEA electronic annotation

Genes annotated directly (1):
- ADAT2 (adenosine deaminase tRNA specific 2): involved in, IEA; IBA

GO term: tRNA wobble adenosine to inosine editing
The process in which an adenosine at position 34 of a tRNA is post-transcriptionally converted to inosine. The wobble nucleoside of the tRNA sequence  (position 34) corresponds to the first position of the anticodon.
Identifier: GO:0002100
Parent terms: is a tRNA wobble base modification; is a adenosine to inosine editing
